Relations of Homo sapiens APOC1 in curated interaction databases, through Pathway Commons

APOC1 interacts with ACACA (IntAct/BioGRID) [PMID 32296183]; ACSF2 (IntAct/BioGRID) [PMID 32296183]; ADGRG2 (HPRD) [PMID 15174051]; ADRA1B (HPRD) [PMID 15174051]; AGA (HPRD) [PMID 15174051]; AGPAT1 (HPRD) [PMID 15174051]; AHSG (HPRD) [PMID 15174051]; ALB (IntAct/BioGRID/HPRD) [PMID 15174051]; AMPD3 (HPRD) [PMID 15174051]; AP1M1 (HPRD) [PMID 15174051]; AP4E1 (HPRD) [PMID 15174051]; APOA1 (IntAct/BioGRID/HPRD) [PMID 11991719, 15174051]; APOA2 (HPRD) [PMID 6789904, 15174051]; APOA4 (HPRD) [PMID 15174051]; APOC2 (HPRD) [PMID 15174051]; APOC3 (HPRD) [PMID 15174051]; APOE (HPRD) [PMID 15174051]; ATM (HPRD) [PMID 15174051]; ATP5MJ (IntAct/BioGRID) [PMID 32296183]; BBC3 (HPRD) [PMID 15174051]; BCL2L2 (IntAct/BioGRID) [PMID 32296183]; BCL2L2-PABPN1 (IntAct/BioGRID) [PMID 32296183]; C1QA (HPRD) [PMID 15174051]; C1QC (HPRD) [PMID 15174051]; CABLES1 (HPRD) [PMID 15174051].
APOC1 interacts with CAMTA1 (HPRD) [PMID 15174051]; CDC45 (HPRD) [PMID 15174051]; CDCP1 (HPRD) [PMID 15174051]; CEP44 (HPRD) [PMID 15174051]; CFB (HPRD) [PMID 15174051]; CFD (HPRD) [PMID 15174051]; CFH (HPRD) [PMID 15174051]; CHKB (HPRD) [PMID 15174051]; CIDEB (IntAct/BioGRID) [PMID 32296183]; CLCA2 (HPRD) [PMID 15174051]; CLU (HPRD) [PMID 15174051]; CNMD (HPRD) [PMID 15174051]; CNOT1 (HPRD) [PMID 15174051]; CP (HPRD) [PMID 15174051]; CRB1 (HPRD) [PMID 15174051]; CROT (HPRD) [PMID 15174051]; CST3 (HPRD) [PMID 15174051]; CTSL (HPRD) [PMID 15174051]; DBX1 (BioGRID) [PMID 32296183]; DCD (HPRD) [PMID 15174051]; DERL1 (HPRD) [PMID 15174051]; DGKG (HPRD) [PMID 15174051]; DHRSX (IntAct/BioGRID) [PMID 32296183]; DICER1 (HPRD) [PMID 15174051]; DMD (HPRD) [PMID 15174051].
APOC1 interacts with DNTT (HPRD) [PMID 15174051]; F2 (HPRD) [PMID 15174051]; F7 (HPRD) [PMID 15174051]; FAM83C (HPRD) [PMID 15174051]; FGA (HPRD) [PMID 15174051]; FN1 (HPRD) [PMID 15174051]; FOXD4L3 (IntAct/BioGRID) [PMID 32296183]; GABBR1 (HPRD) [PMID 15174051]; GARIN5B (HPRD) [PMID 15174051]; GCN1 (HPRD) [PMID 15174051]; GFAP (HPRD) [PMID 15174051]; GJC2 (HPRD) [PMID 15174051]; GRAP2 (HPRD) [PMID 15174051]; GSDMA (IntAct/BioGRID) [PMID 32296183]; GSN (HPRD) [PMID 15174051]; H4C7 (IntAct/BioGRID) [PMID 32296183]; HIGD1C (IntAct/BioGRID) [PMID 32296183]; HP (HPRD) [PMID 15174051]; HPX (HPRD) [PMID 15174051]; IGDCC4 (HPRD) [PMID 15174051]; IGHA1 (IntAct) [PMID 15174051]; IGHG1 (IntAct/HPRD) [PMID 15174051]; IGKC (HPRD) [PMID 15174051]; ITGA2 (HPRD) [PMID 15174051]; ITGB5 (HPRD) [PMID 15174051].
APOC1 interacts with ITIH1 (HPRD) [PMID 15174051]; JARID2 (HPRD) [PMID 15174051]; KCNMA1 (HPRD) [PMID 15174051]; KLK10 (BioGRID) [PMID 33961781]; KLK3 (HPRD) [PMID 15174051]; KRT1 (HPRD) [PMID 15174051]; KRT10 (HPRD) [PMID 15174051]; KRT13 (HPRD) [PMID 15174051]; KRT14 (HPRD) [PMID 15174051]; KRT16 (HPRD) [PMID 15174051]; KRT5 (HPRD) [PMID 15174051]; KRT6A (HPRD) [PMID 15174051]; KRT6B (HPRD) [PMID 15174051]; KRT9 (HPRD) [PMID 15174051]; LAT (HPRD) [PMID 15174051]; LDB3 (HPRD) [PMID 15174051]; LETMD1 (IntAct/BioGRID) [PMID 32296183]; MACF1 (HPRD) [PMID 15174051]; MAIP1 (IntAct/BioGRID) [PMID 32296183]; MIA2 (HPRD) [PMID 15174051]; MICOS13 (IntAct/BioGRID) [PMID 32296183]; MOCOS (HPRD) [PMID 15174051]; MPC2 (IntAct/BioGRID) [PMID 32296183]; MTCH2 (IntAct/BioGRID) [PMID 32296183]; MTERF3 (IntAct/BioGRID) [PMID 32296183].
APOC1 interacts with MYL4 (HPRD) [PMID 15174051]; NCOA3 (HPRD) [PMID 15174051]; NFU1 (IntAct/BioGRID) [PMID 32296183]; NLRC4 (HPRD) [PMID 15174051]; NLRP1 (HPRD) [PMID 15174051]; NPHS1 (HPRD) [PMID 15174051]; NSG2 (IntAct/BioGRID) [PMID 21900206]; OBSL1 (HPRD) [PMID 15174051]; OR2T6 (HPRD) [PMID 15174051]; OR3A2 (HPRD) [PMID 15174051]; OR8D2 (HPRD) [PMID 15174051]; PALB2 (HPRD) [PMID 15174051]; PCDH1 (HPRD) [PMID 15174051]; PCED1B (HPRD) [PMID 15174051]; PDE4B (HPRD) [PMID 15174051]; PDZRN4 (HPRD) [PMID 15174051]; PEG3 (HPRD) [PMID 15174051]; PF4V1 (HPRD) [PMID 15174051]; PLA2G4F (HPRD) [PMID 15174051]; PLAG1 (HPRD) [PMID 15174051]; POLR3G (HPRD) [PMID 15174051]; POU6F2 (HPRD) [PMID 15174051]; PPBP (HPRD) [PMID 15174051]; PRG4 (HPRD) [PMID 15174051]; PRSS3 (HPRD) [PMID 15174051].
APOC1 interacts with PTPN5 (HPRD) [PMID 15174051]; QDPR (HPRD) [PMID 15174051]; QTRT2 (HPRD) [PMID 15174051]; RABEPK (HPRD) [PMID 15174051]; RADIL (IntAct/BioGRID) [PMID 32296183]; RANBP2 (HPRD) [PMID 15174051]; RANBP3 (HPRD) [PMID 15174051]; RESF1 (HPRD) [PMID 15174051]; RLF (HPRD) [PMID 15174051]; RSAD2 (IntAct/BioGRID) [PMID 32296183]; RTP5 (IntAct/BioGRID) [PMID 32296183]; RYR2 (HPRD) [PMID 15174051]; SACS (HPRD) [PMID 15174051]; SAFB2 (HPRD) [PMID 15174051]; SCAF1 (HPRD) [PMID 15174051]; SCN5A (HPRD) [PMID 15174051]; SEC61B (HPRD) [PMID 15174051]; SEMA6C (HPRD) [PMID 15174051]; SERPING1 (HPRD) [PMID 15174051]; SERTAD3 (HPRD) [PMID 15174051]; SETX (HPRD) [PMID 15174051]; SGO2 (HPRD) [PMID 15174051]; SH3BP5 (HPRD) [PMID 15174051]; SIRPB1 (IntAct/BioGRID) [PMID 32296183]; SLA2 (HPRD) [PMID 15174051].
APOC1 interacts with SLC1A5 (HPRD) [PMID 15174051]; SLC25A13 (HPRD) [PMID 15174051]; SLC9A8 (HPRD) [PMID 15174051]; SORBS3 (HPRD) [PMID 15174051]; SPAST (HPRD) [PMID 15174051]; SPATA31A7 (HPRD) [PMID 15174051]; SPG21 (IntAct/BioGRID) [PMID 32296183]; ST13 (HPRD) [PMID 15174051]; SYT16 (IntAct/BioGRID) [PMID 32296183]; TEX44 (IntAct/BioGRID) [PMID 32296183]; THRAP3 (HPRD) [PMID 15174051]; TIAM1 (HPRD) [PMID 15174051]; TLN2 (HPRD) [PMID 15174051]; TMEM115 (HPRD) [PMID 15174051]; TNS3 (HPRD) [PMID 15174051]; TPRG1 (IntAct/BioGRID) [PMID 32296183]; TRAPPC11 (HPRD) [PMID 15174051]; TREH (HPRD) [PMID 15174051]; TSC22D1 (HPRD) [PMID 15174051]; TTN (HPRD) [PMID 15174051]; TTPAL (HPRD) [PMID 15174051]; TTR (HPRD) [PMID 15174051]; TXNDC2 (HPRD) [PMID 15174051]; VKORC1 (BioGRID) [PMID 21103663]; ZBTB33 (HPRD) [PMID 15174051].
APOC1 interacts with ZNF232 (HPRD) [PMID 15174051]; ZNF292 (HPRD) [PMID 15174051].